Relations of Homo sapiens DOCK7 in MSigDB transcription factor motif sets, through Pathway Commons

DOCK7 has its expression controlled by HNF4A; LEF1; NKX2-1; POU1F1.